# FLUDROCORTISONE ACETATE

Organism: Homo sapiens
Source: Probes & Drugs

Targets (4):
- HRH1 (histamine receptor H1): biochemical pActivity 4.7
- NR3C1 (nuclear receptor subfamily 3 group C member 1): biochemical pActivity 6.6; cellular pActivity 7.86
- NR3C2 (nuclear receptor subfamily 3 group C member 2): agonist; drug target
- PGR (progesterone receptor): biochemical pActivity 5.09
